# cellular response to amino acid stimulus

Organism: Homo sapiens
Source: miEAA, miRPathDB GO Biological process mature

microRNAs (17):
hsa-let-7c-5p hsa-miR-101-3p hsa-miR-133a-3p hsa-miR-143-3p hsa-miR-145-5p hsa-miR-155-5p hsa-miR-200a-3p hsa-miR-203a-3p hsa-miR-21-5p hsa-miR-218-5p hsa-miR-29a-3p hsa-miR-29b-1-5p hsa-miR-29b-3p hsa-miR-29c-3p hsa-miR-29c-5p hsa-miR-34a-5p hsa-miR-34c-5p
